cytokine receptor binding
Macaca mulatta, Gene Ontology annotations

Binding to a cytokine receptor.

Identifier: GO:0005126
Synonyms: hematopoietin/interferon-class (D200-domain) cytokine receptor binding
Parent terms: is a signaling receptor binding
Child terms with annotated genes: interleukin-33 receptor binding (1); ciliary neurotrophic factor receptor binding (4); erythropoietin receptor binding (3); granulocyte macrophage colony-stimulating factor receptor binding (1); granulocyte colony-stimulating factor receptor binding (1); growth hormone receptor binding (15); type I interferon receptor binding (11); type II interferon receptor binding (1); interleukin-2 receptor binding (4); interleukin-3 receptor binding (2); interleukin-4 receptor binding (2); interleukin-5 receptor binding (2); interleukin-6 receptor binding (6); interleukin-7 receptor binding (1); interleukin-9 receptor binding (1); interleukin-11 receptor binding (1); interleukin-12 receptor binding (5); interleukin-13 receptor binding (1); leukemia inhibitory factor receptor binding (1); oncostatin-M receptor binding (1); prolactin receptor binding (1); interleukin-1 receptor binding (14); interleukin-1 receptor antagonist activity (1); macrophage colony-stimulating factor receptor binding (3); transforming growth factor beta receptor binding (23); neurotrophin receptor binding (6); vascular endothelial growth factor receptor binding (12); stem cell factor receptor binding (4); interleukin-15 receptor binding (1); interleukin-28 receptor binding (1); tumor necrosis factor receptor superfamily binding (35); chemokine receptor binding (74); interleukin-18 receptor binding (1); interleukin-20 receptor binding (1); interleukin-22 receptor binding (1); interleukin-23 receptor binding (2); interleukin-27 receptor binding (1)
Aspect: molecular function
Evidence codes: IBA biological aspect of ancestor; IEA electronic annotation

Genes annotated directly (1):
- IL12B (interleukin 12B): contributes to, IEA

Genes annotated directly: enables, IEA (19):
- LOC710487 (interferon alpha-14)
- IL13 (interleukin 13)
- LOC710568 (interferon alpha-4-like)
- IL15 (interleukin 15)
- IFNB1 (interferon beta 1)
- IFNA10 (interferon, alpha 10)
- IFNA2 (interferon, alpha 2)
- LOC106995851 (interferon alpha-6)
- LOC710751 (interferon alpha-4-like)
- LOC709755 (interferon alpha-8)
- IFNE (interferon epsilon)
- LOC694631 (interferon alpha-1/13)
- LOC711329 (interferon omega-1)
- IL9 (interleukin 9)
- IL21 (interleukin 21)
- IL4 (interleukin 4)
- IL17F (interleukin 17F)
- IFNK (interferon kappa)
- IFNA13 (interferon, alpha 13)

Genes annotated directly: enables, IBA (5):
- CISH (cytokine inducible SH2 containing protein)
- SOCS2 (suppressor of cytokine signaling 2)
- SOCS3 (suppressor of cytokine signaling 3)
- IL31 (interleukin 31)
- SOCS1 (suppressor of cytokine signaling 1)

Further genes annotated to more specific terms (222):
A0A1D5QMG0, A0A5F7ZLK6, ADAM17, ADAM8, AMH, BABAM2, C3, C5, CADM4, CCDC88A, CCL1, CCL11, CCL13, CCL14, CCL15, CCL16, CCL17, CCL18, CCL19, CCL2, CCL20, CCL21, CCL22, CCL23, CCL24,
CCL25, CCL26, CCL27, CCL28, CCL3, CCL4L1, CCL5, CCL7, CCL8, CCR2, CCRL2, CD40LG, CD70, CDH5, CNIH4, CNTF, CRLF1, CSF1, CSF2, CSF3, CSH1, CSH2, CSH3, CSH4, CX3CL1,
CX3CR1, CXCL1, CXCL10, CXCL11, CXCL12, CXCL13, CXCL14, CXCL16, CXCL17, CXCL3, CXCL6, CXCL8, CXCL9, DAB2IP, DEFB1, DEFB114, DEFB130B, DEFB4, ECM1, EDA, ENG, EPO, ERAP1, FADD, FASLG,
FEM1B, FERMT2, FKBP1A, FRS2, GATA3, GH1, GHV, GRB2, GREM1, IFNG, IFNL1, IL12A, IL12RB1, IL18, IL1A, IL1B, IL1RN, IL2, IL20, IL23A, IL23R, IL27, IL3, IL33, IL34,
IL36A, IL36B, IL36G, IL36RN, IL37, IL38, IL5, IL6, IL6R, IL6ST, IL7, IRAK4, ITCH, ITGB3, JAK1, JAK2, JAK3, KITLG, LIF, LIFR, LOC100423131, LOC100423954, LOC100424064, LOC100426537, LOC100430627,
LOC114669853, LOC114673087, LOC114673168, LOC114673169, LOC114675435, LOC114676064, LOC114680396, LOC693962, LOC694235, LOC697008, LOC699676, LOC701946, LOC703390, LOC707363, LOC714514, LOC718474, LOC721200, LOC723314, LOC735307, LRG1, LTA, LTB, MSMP, MYD88, NARS1,
NES, NOL3, NTF3, OSM, PDCL3, PF4, PF4V1, PGF, PIBF1, PIK3R1, PLCG1, PPBP, PRL, PYCARD, RASL11B, RHEX, RIPK1, RNF41, SDCBP, SH2B3, SHC1, SIVA1, SMAD2, SMAD3, SMAD6,
SMAD7, SMURF1, SNX6, SPRED1, SPRED2, STAP1, STAT1, SYK, TFF2, TGFB1, TGFB2, TGFB3, TGFBR1, TGFBR2, TGFBR3, TGFBR3L, TGFBRAP1, TLR5, TLR9, TMBIM1, TNF, TNFSF10, TNFSF11, TNFSF12, TNFSF13,
TNFSF13B, TNFSF14, TNFSF15, TNFSF18, TNFSF4, TNFSF8, TNFSF9, TRAF1, TRAF2, TRAF3, TRAF4, TRAF5, TRAF6, TRIM37, TRIP6, TYK2, USP15, VEGFA, VEGFB, VEGFC, VEGFD, XCL1
